Curated Gene Ontology annotations of one organism
Evidence codes: ISS sequence or structural similarity

mitochondrial inner membrane (cellular component, GO:0005743)
- MT-CYB (Cytochrome b): located in, ISS

Organism: Tremarctos ornatus
